Organism: Danio rerio
Source: Gene Ontology annotations
Aspect: molecular function
Evidence codes: IBA biological aspect of ancestor; IEA electronic annotation

Genes annotated directly (1):
- slc22a5 (solute carrier family 22 member 5): enables, IBA; IEA

Further genes annotated to more specific terms (2):
slc44a4, slc6a14

GO term: quaternary ammonium group transmembrane transporter activity
Enables the transfer of quaternary ammonium groups from one side of a membrane to the other. Quaternary ammonium groups are any compound that can be regarded as derived from ammonium hydroxide or an ammonium salt by replacement of all four hydrogen atoms of the NH4+ ion by organic groups.
Identifier: GO:0015651
Synonyms: quaternary amine transmembrane transporter activity; quaternary ammonium compound transporter activity
Parent terms: is a transmembrane transporter activity
Child terms with annotated genes: carnitine transmembrane transporter activity (2); thiamine pyrophosphate transmembrane transporter activity (1)
